Organism: Rattus norvegicus
Source: Rat Genome Database, Mammalian Phenotype annotations

Genes whose perturbation gives this phenotype (1):
- Adamts13 (ADAM metallopeptidase with thrombospondin type 1 motif, 13): PMID:41915891

Phenotype: increased susceptibility to induced thrombosis
increased frequency, rate or severity of thrombus formation following stimulation of thrombosis by an external agent
Identifier: MP:0031121
Synonyms: decreased resistance to induced thrombosis
Parent terms: is a abnormal susceptibility to induced thrombosis
